Organism: Rattus norvegicus
Source: Rat Genome Database disease ontology annotations
Evidence codes: ISO sequence orthology

Genes annotated directly (1):
- Mmp2 (matrix metallopeptidase 2): ISO from CTD PMID:19070762

Further genes annotated to more specific terms (1):
Smo

Disease: Maxillary Diseases
Diseases involving the MAXILLA.
Identifier: DOID:9002484
Synonyms: Maxillary Disease
Parent terms: is a Jaw Diseases
Child terms with annotated genes: Maxillary Neoplasms (1)
